Organism: Macaca mulatta
Source: Gene Ontology annotations
Aspect: biological process
Evidence codes: IEA electronic annotation

Genes annotated directly (1):
- OSR1 (odd-skipped related transcription factor 1): involved in, IEA

GO term: metanephric interstitial fibroblast development
The process whose specific outcome is the progression of a metanephric interstitial fibroblast over time, from its formation to the mature structure.
Identifier: GO:0072259
Synonyms: metanephros interstitial cell development
Parent terms: is a renal interstitial fibroblast development; part of metanephric interstitial fibroblast differentiation
